Gene set: Horsepox virus HSPV005c (Ankyrin repeats)
Species: Homo sapiens
Database: Enrichr library Virus-Host PPI P-HIPSTer 2020
Set type: human proteins that interact, or are predicted to interact, with a virus or viral protein
Resource: http://phipster.org/

Genes (413):
A8MQB9 A8MYG8 ABTB1 ABTB2 ABTB3 ACAP1 ACAP2 ACAP3 ACBD6 AGAP1 AGAP11 AGAP2 AGAP3 AGAP4 AGAP5 AGAP7P AKT1 ANK1 ANK2 ANK3 ANKAR ANKDD1A ANKDD1B ANKEF1 ANKFY1
ANKHD1 ANKIB1 ANKK1 ANKLE1 ANKLE2 ANKMY1 ANKMY2 ANKRA2 ANKRD1 ANKRD10 ANKRD11 ANKRD12 ANKRD13A ANKRD13B ANKRD13C ANKRD16 ANKRD17 ANKRD18A ANKRD18B ANKRD19P ANKRD2 ANKRD20A1 ANKRD20A2P ANKRD20A3P ANKRD20A4P
ANKRD20A5P ANKRD20A8P ANKRD22 ANKRD23 ANKRD24 ANKRD26 ANKRD26P1 ANKRD27 ANKRD28 ANKRD29 ANKRD30A ANKRD30B ANKRD30BL ANKRD31 ANKRD33 ANKRD33B ANKRD34A ANKRD34B ANKRD34C ANKRD35 ANKRD36 ANKRD36B ANKRD36C ANKRD37 ANKRD39
ANKRD40 ANKRD42 ANKRD44 ANKRD45 ANKRD46 ANKRD49 ANKRD50 ANKRD52 ANKRD53 ANKRD54 ANKRD55 ANKRD6 ANKRD60 ANKRD61 ANKRD62 ANKRD63 ANKRD65 ANKRD66 ANKRD7 ANKRD9 ANKS1A ANKS1B ANKS3 ANKS4B ANKS6
ANKZF1 APP ASAP1 ASAP3 ASB1 ASB10 ASB11 ASB12 ASB13 ASB14 ASB15 ASB16 ASB18 ASB2 ASB3 ASB4 ASB5 ASB6 ASB7 ASB8 ASB9 ASPG ASZ1 ATM AURKA
BAG3 BANK1 BARD1 BCL3 BCOR BCORL1 BRCA1 BRSK1 CAMKK1 CAMTA1 CAMTA2 CASKIN1 CASKIN2 CASP1 CASP14 CASP2 CASP3 CASP4 CASP5 CASP7 CASP8 CASP9 CCDC144CP CDC42BPG CDK1
CDK11A CDK11B CDK2 CDK20 CDK4 CDK6 CDKL1 CDKL3 CDKN2A CDKN2B CDKN2C CDKN2D CILK1 CLIP3 CLIP4 CLPB CSNK1A1 CSNK1D CSNK1E CSNK2A1 CTNNB1 CTTNBP2 DAPK1 DAPK3 DCLK1
DDR2 DGKI DGKZ DZANK1 EGFR EHMT1 EHMT2 ELK3 EP300 ERBB2 ERBB3 ERBB4 ESPN ESPNL ESR1 ETS1 ETS2 ETV5 EZR FANK1 FEM1A FEM1B FEM1C FN1 GABPA
GABPB1 GABPB2 GIT2 GLS GLS2 GPANK1 GRB2 GRK1 GRK5 GSK3B HACE1 HECTD1 HIPK4 HSP90AA1 HSP90AB1 HSPA4 HSPA8 IBTK IKBKB ILK INVS IRAK2 ISL1 KANK1 KANK2
KANK3 KANK4 KIDINS220 KRIT1 LATS1 LHX8 LIMS2 LRRK1 LRRK2 MAP3K1 MAP3K6 MAP3K8 MAP4K1 MAPK1 MAPK11 MAPK14 MAPK3 MAPK4 MAPK7 MAPK8 MAST1 MAST3 MAST4 MELK MIB1
MIB2 MINK1 MPHOSPH8 MTPN MYO16 MYO3B NEK9 NFAT5 NFATC1 NFATC2 NFATC3 NFKB1 NFKB2 NFKBIA NFKBIB NFKBID NFKBIE NFKBIL1 NFKBIZ NIM1K NLK NOTCH1 NOTCH2 NOTCH3 NOTCH4
NUAK1 NUDT12 OSBPL1A OSTF1 OTC PAK1 PAK2 PAK3 PDLIM7 PDPK2P PHKG2 PIK3AP1 PLA2G6 PLEC PLK1 PLK2 PLK3 PNCK POLR1G POTEA POTEB POTEB2 POTEC POTED POTEE
POTEF POTEG POTEH POTEI POTEJ POTEM PPP1CA PPP1CB PPP1CC PPP1R12A PPP1R12B PPP1R12C PPP1R13B PPP1R16A PPP1R16B PPP1R27 PPP2CA PRICKLE1 PRICKLE2 PRKAA1 PRKACA PRKACB PRKACG PRKCA PRKCD
PRKCH PRKCI PRKCQ PRKG2 PRKX PRKY PSKH1 PSMD10 Q5SRD3 Q5T2P9 RAI14 RBPJ RBPJL REL RELA RELB RFXANK RIPK4 RNASEL RPS3 RPS6KA1 RPS6KA4 SBK2 SHANK1 SHANK3
SKP1 SLF1 SNCAIP SOWAHB SOWAHC SOWAHD SRC STAT1 STAT3 STK24 STK25 STK33 STX2 SUMO2 TANC1 TANC2 TEX14 TNKS TNKS2 TNNI3K TOM1L2 TONSL TP53 TP53BP2 TRANK1
TRIM28 TRIO TRPA1 TRPC1 TRPC4 TRPC5 TRPC6 TRPC7 TRPV5 TRPV6 TUBA1A TUBA1B TUBA1C TUBA3C TUBA3E TUBA4B TUBA8 TUBB TUBB2A TUBB2B TUBB4A TUBB4B TUBB6 TUBB8 UACA
UBC UBD USH1G VCAM1 WTIP YWHAB YWHAE YWHAG YWHAH YWHAQ YWHAZ ZDHHC13 ZDHHC17
